# GAGACAG

Organism: Homo sapiens
Source: miEAA, miRBase Seed family mature

microRNAs (1):
hsa-miR-4524a-3p
